Relations of Homo sapiens ETFRF1 in curated interaction databases, through Pathway Commons

ETFRF1 interacts with AGTRAP (IntAct/BioGRID) [PMID 32296183]; C1QBP (BioGRID) [PMID 27499296]; CCZ1 (BioGRID) [PMID 28514442, 33961781]; CCZ1B (IntAct/BioGRID) [PMID 28514442, 33961781]; CHCHD2 (BioGRID) [PMID 27499296]; CLPP (BioGRID) [PMID 32628020]; CYCS (BioGRID) [PMID 27499296]; ECH1 (BioGRID) [PMID 27499296]; ETFA (IntAct/BioGRID) [PMID 26186194, 27499296, 28514442, 33961781]; ETFB (IntAct/BioGRID) [PMID 27499296, 28514442, 33961781]; EVL (IntAct/BioGRID) [PMID 28514442, 33961781]; FEM1A (BioGRID) [PMID 33961781]; GLG1 (BioGRID) [PMID 33961781]; GTPBP3 (BioGRID) [PMID 33961781]; HIBCH (BioGRID) [PMID 33961781]; JPH3 (IntAct) [PMID 32814053]; KLHL22 (IntAct/BioGRID) [PMID 28514442, 33961781]; MRPL46 (IntAct/BioGRID) [PMID 26186194, 27499296, 28514442, 33961781]; NADK2 (IntAct/BioGRID) [PMID 28514442, 33961781]; NDUFAB1 (IntAct/BioGRID) [PMID 26186194, 27499296, 28514442, 33961781]; NDUFB9 (BioGRID) [PMID 26344197]; NT5DC2 (IntAct/BioGRID) [PMID 27499296, 28514442, 33961781]; PDHA1 (BioGRID) [PMID 34079125]; RCC1L (BioGRID) [PMID 27499296]; SPATA20 (IntAct/BioGRID) [PMID 28514442, 33961781].